Gene set: KEGG_PANCREATIC_CANCER
Species: Homo sapiens
Database: MSigDB 2026.2.Hs, KEGG legacy pathways
Description: Pancreatic cancer. Normal duct epithelium progresses to infiltrating cancer through a series of histologically defined precursors (PanINs). The overexpression of HER-2/neu and activating point mutations in the K-ras gene occur early, inactivation of the p16 gene at an intermediate stage, and the inactivation of p53, SMAD4, and BRCA2 occur relatively late. Activated K-ras engages multiple effector pathways. Although EGF receptors are conventionally regarded as upstream activators of RAS proteins, they can also act as RAS signal transducers via RAS-induced autocrine activation of the EGFR family ligands. Pancreatic ductal adenocarcinoma (PDA) show elevated expression of EGF receptors (e.g. HER2/neu) and their ligands (e.g.TGF-alpha) consistent with the presence of this autocrine loop. Moreover, PDA shows extensive genomic instability and aneuploidy. Telomere attrition and mutations in p53 and BRCA2 are likely to contribute to these phenotypes. Inactivation of the SMAD4 tumour suppressor gene leads to loss of the inhibitory influence of the transforming growth factor-beta signalling pathway.
Exact source: hsa05212

Members (70):
- AKT1 (AKT serine/threonine kinase 1)
- AKT2 (AKT serine/threonine kinase 2)
- AKT3 (AKT serine/threonine kinase 3)
- ARAF (A-Raf proto-oncogene, serine/threonine kinase)
- ARHGEF6 (Rac/Cdc42 guanine nucleotide exchange factor 6)
- BAD (BCL2 associated agonist of cell death)
- BCL2L1 (BCL2 like 1)
- BRAF (B-Raf proto-oncogene, serine/threonine kinase)
- BRCA2 (BRCA2 DNA repair associated)
- CASP9 (caspase 9)
- CCND1 (cyclin D1)
- CDC42 (cell division cycle 42)
- CDK4 (cyclin dependent kinase 4)
- CDK6 (cyclin dependent kinase 6)
- CDKN2A (cyclin dependent kinase inhibitor 2A)
- CHUK (component of inhibitor of nuclear factor kappa B kinase complex)
- E2F1 (E2F transcription factor 1)
- E2F2 (E2F transcription factor 2)
- E2F3 (E2F transcription factor 3)
- EGF (epidermal growth factor)
- EGFR (epidermal growth factor receptor)
- ERBB2 (erb-b2 receptor tyrosine kinase 2)
- IKBKB (inhibitor of nuclear factor kappa B kinase subunit beta)
- IKBKG (inhibitor of nuclear factor kappa B kinase regulatory subunit gamma)
- JAK1 (Janus kinase 1)
- KRAS (KRas proto-oncogene, GTPase)
- MAP2K1 (mitogen-activated protein kinase kinase 1)
- MAPK1 (mitogen-activated protein kinase 1)
- MAPK10 (mitogen-activated protein kinase 10)
- MAPK3 (mitogen-activated protein kinase 3)
- MAPK8 (mitogen-activated protein kinase 8)
- MAPK9 (mitogen-activated protein kinase 9)
- NFKB1 (nuclear factor kappa B subunit 1)
- PGF (placental growth factor)
- PIK3CA (phosphatidylinositol-4,5-bisphosphate 3-kinase catalytic subunit alpha)
- PIK3CB (phosphatidylinositol-4,5-bisphosphate 3-kinase catalytic subunit beta)
- PIK3CD (phosphatidylinositol-4,5-bisphosphate 3-kinase catalytic subunit delta)
- PIK3CG (phosphatidylinositol-4,5-bisphosphate 3-kinase catalytic subunit gamma)
- PIK3R1 (phosphoinositide-3-kinase regulatory subunit 1)
- PIK3R2 (phosphoinositide-3-kinase regulatory subunit 2)
- PIK3R3 (phosphoinositide-3-kinase regulatory subunit 3)
- PIK3R5 (phosphoinositide-3-kinase regulatory subunit 5)
- PLD1 (phospholipase D1)
- RAC1 (Rac family small GTPase 1)
- RAC2 (Rac family small GTPase 2)
- RAC3 (Rac family small GTPase 3)
- RAD51 (RAD51 recombinase)
- RAF1 (Raf-1 proto-oncogene, serine/threonine kinase)
- RALA (RAS like proto-oncogene A)
- RALB (RAS like proto-oncogene B)
- RALBP1 (ralA binding protein 1)
- RALGDS (ral guanine nucleotide dissociation stimulator)
- RB1 (RB transcriptional corepressor 1)
- RELA (RELA proto-oncogene, NF-kB subunit)
- SMAD2 (SMAD family member 2)
- SMAD3 (SMAD family member 3)
- SMAD4 (SMAD family member 4)
- STAT1 (signal transducer and activator of transcription 1)
- STAT3 (signal transducer and activator of transcription 3)
- TGFA (transforming growth factor alpha)
- TGFB1 (transforming growth factor beta 1)
- TGFB2 (transforming growth factor beta 2)
- TGFB3 (transforming growth factor beta 3)
- TGFBR1 (transforming growth factor beta receptor 1)
- TGFBR2 (transforming growth factor beta receptor 2)
- TP53 (tumor protein p53)
- VEGFA (vascular endothelial growth factor A)
- VEGFB (vascular endothelial growth factor B)
- VEGFC (vascular endothelial growth factor C)
- VEGFD (vascular endothelial growth factor D)
